histone H1N76/N77 asparagine deamidase activity
Homo sapiens, Gene Ontology annotations

Catalysis of the reaction: histone H1 L-asparagine [positions 76 and 77] + H2O = histone H1 L-aspartate [positions 76 and 77] + NH4+.

Identifier: GO:0160264
Parent terms: is a histone H1 asparagine deamidase activity
Aspect: molecular function
Evidence codes: IDA direct assay

Genes annotated directly (1):
- CTPS1 (CTP synthase 1): enables, IDA (has input H1-4; part of negative regulation of chromosome condensation; part of DNA repair-dependent chromatin remodeling; occurs in chromatin) PMID:40240600
